Organism: Homo sapiens
Source: ChEA3, GTEx co-expression library
Content: the 300 genes whose expression follows the factor's most closely across GTEx samples

Co-expressed genes (300):
CDX1, LGALS4, CDX2, PPP1R14D, GPA33, CDH17, NOX1, PRR15, LRRC19, COXFA4L3, RXFP4, PIGR, ISX, TSPAN8, PHGR1, NXPE4, ETHE1, SATB2-AS1, LINC02441, IHH, KRT20, URAD, EPCAM, FABP1, NHERF4,
NXPE1, HEPACAM2, SATB2, CA7, SLC26A2, ATOH1, TSPAN1, BEST4, PYY, HSD11B2, CLDN3, ST6GALNAC1, ZG16, NXPE2, CLRN3, UGT1A10, EPS8L3, UGT2B17, MTMR11, SELENBP1, GUCY2C, HTR3E, B4GALNT2, HOXB6, DQX1,
GAL3ST2, ANKRD40CL, HHLA2, CLCA1, MISP, VIL1, EPHB2, TMEM54, SLC44A4, CLDN7, KRT8, HOXB5, BCL2L15, CHST5, SLC67A1-AS, SACK1E, FXYD3, CASP6, CDKN2B-AS1, CEACAM7, BAIAP2L2, PAX4, USH1C, PLS1, ENTPD8,
AOC1, MUC2, GPR35, LINC02313, ST14, AGR3, TRABD2A, CAPN5, SLC26A3, OTOP2, TRPM4, CALML4, MARVELD3, RETNLB, MUC13, GCNT3, MYO7B, TUBAL3, LRRC31, UGT2A3, ATP10B, CES3, ANKS4B, ADTRP, CDC42EP5,
MUC12, MS4A12, ERN2, PLA2G10, EFNA2, B3GALT5, LINC01843, FOXH1, CEACAM5, TJP3, TINAG, SMIM31, LEFTY1, LINC01637, MGAT4B, TDP2, MOGAT3, BEST2, MIER3, R3HDML, DSG2, SLC35A3, LGALS3, TPSG1, AMN,
PIGZ, BTNL3, TMEM45B, SLC51B, SH2D7, TNFRSF11A, CASP7, LINC02023, GPR15LG, SEMA4G, HNF4A, SMIM22, ACSL5, ATP8B1, TRIM31, CEACAM1, FRYL, CA1, MUC4, AHCYL2, CNNM4, MYO1A, SQOR, LRRC75A, LINC01842,
ENTPD5, B3GNT6, LLGL2, NANS, PRELID2, SULT1B1, SLC9A2, ATP2C2, MYB, GLOD5, PRORY, CES2, REP15, EPHA10, ANKDD1B, TRIM15, FUCA1, PRR5L, LINC02000, TST, CDHR5, CHP2, LINC01752, BPNT1, FZD5,
MIR3131, TRPM6, TMEM236, OMP, CANT1, HOXA-AS3, LINC01687, KLK15, PLEKHG6, SIAE, GUCA2A, SLC39A4, ARHGEF16, PTPRH, TMEM171, SLC67A1, SH2D6, ABO, JCHAIN, PLEKHJ1, HOXB7, TBX10, CGN, VILL, MVP,
TMEM253, RBMY2EP, PDE9A, CA2, FAM3D, SLC37A1, VDR, PEX26, TRPM5, ADAMDEC1, CD2AP, HEPH, DGKQ, DDC, ANO9, TMIGD1, ABHD3, HMGCS2, TMC4, SLC44A3, CLDN4, LINC01559, LGALS9, LINC00974, KRT12,
HNF4G, GALNT12, B3GNT7, WNK4, GSKIP, GUCA2B, F2RL1, ABHD11, PRR15L, MOGAT2, PAQR5, SIRT6, PHLPP2, B3GNT3, SCNN1B, KCNA6, LINC00114, GNA11, GMDS, TMEM238L, HDAC1, SLC25A5, LINC01224, HECTD3, C1orf210,
DNM2, SLC9A3, STYK1, LINC01648, KRTCAP3, TRIM31-AS1, TMPRSS4, ZZEF1, DGAT1, UGDH, GPX2, CLN3, TMEM106C, GSDMB, ADH1C, NAAA, FUT3, ATP2C2-AS1, STX19, DCTPP1, RBM47, SLC26A6, SLC35D2, HSD17B2, KLC4,
KRT19, SCIN, NPY4R, HTR4, MUC3A, AKR1C3, ABHD17C, STAP2, SUCLG2, LINC00543, GSS, GPR39, PRKAB1, TMEM139, ACSS2, NRARP, ENPP3, GBA2, CPT1A, PRSS8, SGK2, TOX3, PRELID3B, HSD17B11, LINC02405

Transcription factor: HOXB9 (homeobox B9)
